Organism: Homo sapiens
Source: Rat Genome Database disease ontology annotations
Evidence codes: IAGP association of genotype and phenotype

Genes annotated directly (1):
- CDC45 (cell division cycle 45): IAGP from ClinVar; IAGP from OMIM; IAGP from ClinVar PMID:25741868; 2 more

Disease: Meier-Gorlin syndrome 7
A Meier-Gorlin syndrome that has material basis in homozygous or compound heterozygous mutation in the CDC45 gene on chromosome 22q11.
Identifier: DOID:0080518
Synonyms: CDC45-RELATED CONDITION; MGORS7
Parent terms: is a autosomal recessive disease; is a Meier-Gorlin syndrome
